# PMC2746245__F6

Organism: Homo sapiens
Source: Harmonizome dataset PFOCR Pathway Figure Associations 2024
Set type: pathway
Association: protein-pathway associations extracted from figures in published literature
Measurement: association by literature curation

Injury-induced changes in the nociceptive pathway (Pathway Figure Optical Character Recognition, )

Genes (8):
CCR2, CCR5, CXCR3, CXCR4, IL16, NGF, TLR3, TRPV1

Study: PMC2746245
Link: https://pfocr.wikipathways.org/figures/PMC2746245__F6.html
